Relations of Homo sapiens GAGE12J in curated interaction databases, through Pathway Commons

GAGE12J interacts with GMCL1 (BioGRID) [PMID 32296183].